Organism: Mus musculus
Source: Mouse Genome Informatics, Mammalian Phenotype annotations of single-gene genotypes

Genes whose perturbation gives this phenotype (1):
- Ovol2 (ovo like zinc finger 2): Ovol2<tm1Xdai>/Ovol2<tm1Xdai> PMID:16423343

Further genes annotated to more specific terms (3):
- Rax (retina and anterior neural fold homeobox)
- Six3 (sine oculis-related homeobox 3)
- Smg1 (SMG1 nonsense mediated mRNA decay associated PI3K related kinase)

Phenotype: abnormal optic pit morphology
any structural anomaly of either of the two pits that appear bilaterally in the region destined to become the forebrain as the cranial neural folds fuse; these optic pits or sulci continue to deepen laterally and bulge from the two sides of the forebrain to become the optic vesicles
Identifier: MP:0012155
Synonyms: abnormal optic sulcus morphology
Parent terms: is a abnormal craniofacial development
Child terms with annotated genes: absent optic pit (3)
